# Deregulation of Rab and Rab Effector Genes in Bladder Cancer(Homo sapiens)

Organism: Homo sapiens
Source: Harmonizome dataset WikiPathways Pathways
Set type: pathway

Genes (16):
EXPH5, GCC2, MADD, MLPH, MYRIP, RAB27A, RAB27B, RPH3A, RPH3AL, SYTL1, SYTL2, SYTL3, SYTL4, SYTL5, TBC1D10A, UNC13D

Link: http://www.wikipathways.org/instance/WP2291_r68922
